extrinsic apoptotic signaling pathway
Drosophila melanogaster, Gene Ontology annotations

The series of molecular signals in which a signal is conveyed from the cell surface to trigger the apoptotic death of a cell. The pathway starts with either a ligand binding to a cell surface receptor, or a ligand being withdrawn from a cell surface receptor (e.g. in the case of signaling by dependence receptors), and ends when the execution phase of apoptosis is triggered.

Identifier: GO:0097191
Synonyms: extrinsic apoptotic pathway; extrinsic apoptotic signalling pathway
Parent terms: is a cell surface receptor signaling pathway; is a apoptotic signaling pathway
Aspect: biological process
Evidence codes: IBA biological aspect of ancestor

Genes annotated directly (1):
- Fadd (Fas-associated death domain): involved in, IBA
